GO term: negative regulation of wound healing, spreading of epidermal cells
Species: Gallus gallus
Database: Gene Ontology annotations
Description: Any process that stops, prevents or reduces the frequency, rate or extent of wound healing, spreading of epidermal cells.
Identifier: GO:1903690
Synonyms: down regulation of wound healing, spreading of epidermal cells; down-regulation of wound healing, spreading of epidermal cells; downregulation of wound healing, spreading of epidermal cells
Parent terms: is a negative regulation of cell migration; is a negative regulation of wound healing; is a regulation of wound healing, spreading of epidermal cells
Regulates: negatively regulates wound healing, spreading of epidermal cells
Aspect: biological process
Evidence codes: IEA electronic annotation

Genes annotated directly (3):
- PTEN (phosphatase and tensin homolog): involved in, IEA
- FIGNL2 (fidgetin like 2): involved in, IEA
- PHLDB2 (pleckstrin homology like domain family B member 2): involved in, IEA
